GO0002260 lymphocyte homeostasis
Rattus norvegicus, miEAA, miRWalk GO mature

microRNAs (5):
rno-miR-1-3p rno-miR-15b-5p rno-miR-16-5p rno-miR-221-3p rno-miR-222-3p
